Disease: multiple congenital anomalies/dysmorphic syndrome
Species: Homo sapiens
Database: GenCC gene-disease validity submissions
Identifier: MONDO:0019042

Genes (34):
- AAR2 (AAR2 splicing factor): limited (autosomal recessive, Ambry Genetics)
- ARHGAP35 (Rho GTPase activating protein 35): limited (autosomal dominant, Ambry Genetics)
- BAZ1A (bromodomain adjacent to zinc finger domain 1A): limited (autosomal dominant, Ambry Genetics)
- BMP7 (bone morphogenetic protein 7): moderate (autosomal dominant, Ambry Genetics)
- BRD4 (bromodomain containing 4): limited (autosomal dominant, Ambry Genetics)
- C16orf90 (chromosome 16 open reading frame 90): limited (autosomal recessive, Ambry Genetics)
- CDH4 (cadherin 4): limited (autosomal recessive, Ambry Genetics)
- CLTCL1 (clathrin heavy chain like 1): limited (autosomal dominant, Ambry Genetics)
- ISLR2 (immunoglobulin superfamily containing leucine rich repeat 2): moderate (autosomal recessive, PanelApp Australia) PMID:30483960
- KAT14 (lysine acetyltransferase 14): limited (autosomal recessive, Ambry Genetics)
- KCTD10 (potassium channel tetramerization domain containing 10): limited (autosomal dominant, Ambry Genetics)
- KIF26B (kinesin family member 26B): limited (autosomal dominant, PanelApp Australia) PMID:30151950
- MMP15 (matrix metallopeptidase 15): limited (autosomal recessive, LiferaOmics) PMID:33875846 PMID:34988996
- NTN1 (netrin 1): limited (autosomal dominant, Ambry Genetics)
- NUDCD2 (NudC domain containing 2): moderate (autosomal recessive, PanelApp Australia) PMID:37272762
- OSBPL9 (oxysterol binding protein like 9): limited (autosomal recessive, Ambry Genetics)
- OTUD5 (OTU deubiquitinase 5): moderate (x-linked, Ambry Genetics)
- PDIA6 (protein disulfide isomerase family A member 6): strong (autosomal recessive, PanelApp Australia) PMID:33495992 PMID:35856135
- PHF10 (PHD finger protein 10): limited (autosomal recessive, LiferaOmics) PMID:37500730
- PRDM15 (PR/SET domain 15): moderate (autosomal recessive, PanelApp Australia) PMID:31950080
- RARA (retinoic acid receptor alpha): limited (autosomal dominant, Ambry Genetics)
- SEMA3A (semaphorin 3A): moderate (autosomal recessive, Ambry Genetics)
- SLC35F5 (solute carrier family 35 member F5): limited (autosomal recessive, Ambry Genetics)
- SPTBN5 (spectrin beta, non-erythrocytic 5): limited (autosomal recessive, LiferaOmics) PMID:10764729 PMID:32732226
- SREBF2 (sterol regulatory element binding transcription factor 2): limited (autosomal dominant, Ambry Genetics)
- SYDE2 (synapse defective Rho GTPase homolog 2): limited (autosomal recessive, Ambry Genetics)
- TFAP2E (transcription factor AP-2 epsilon): limited (autosomal dominant, Ambry Genetics)
- THSD1 (thrombospondin type 1 domain containing 1): limited (autosomal recessive, Ambry Genetics)
- UBA2 (ubiquitin like modifier activating enzyme 2): strong (autosomal dominant, Ambry Genetics)
- UBE4A (ubiquitination factor E4A): limited (autosomal recessive, Ambry Genetics)
- WNT7B (Wnt family member 7B): limited (autosomal recessive, Ambry Genetics); strong (autosomal recessive, PanelApp Australia) PMID:35790350
- ZMYM5 (zinc finger MYM-type containing 5): limited (autosomal recessive, Ambry Genetics)
- ZNF3 (zinc finger protein 3): limited (autosomal recessive, PanelApp Australia) PMID:32732226
- ZYG11B (zyg-11 family member B, cell cycle regulator): limited (autosomal dominant, Ambry Genetics); limited (autosomal recessive, LiferaOmics)
